Organism: Homo sapiens
Source: MSigDB 2026.2.Hs, Human Phenotype Ontology

Members (65):
TNNT1, CERT1, CRELD1, PIEZO2, TBCK, COL25A1, SGCB, HACD1, LRP12, DST, EBF3, GIPC1, VPS41, SLC9A7, MED16, ERGIC1, SPTBN4, RYR1, KLHL41, NOTCH2NLC, GFM2, KNSTRN, BCL11B, VAMP1, DMXL2,
LAMA2, NUTM2B-AS1, MYL1, DPM2, STAC3, SELENON, KCNK3, HOXB1, TPM3, ABCD3, RILPL1, SLC52A3, DOT1L, MSTO1, KCNH1, PURA, ITGA7, PYROXD1, PTRH2, ACTA1, NEB, MAP3K20, SLC6A9, MYL2, TPM2,
PAN2, SLC6A8, PIK3CD, TANGO2, TNPO2, SLC16A2, GOSR2, CCDC174, GLE1, MYH2, TAFAZZIN, UBA1, GMPPB, MYH7, SCYL2

Gene list: HP_MYOPATHIC_FACIES
Myopathic facies. A facial appearance characteristic of myopathic conditions. The face appears expressionless with sunken cheeks, bilateral ptosis, and inability to elevate the corners of the mouth, due to muscle weakness. [https://orcid.org/0000-0002-0736-9199]
Exact source: HP:0002058
